Curated Gene Ontology annotations of one organism
Evidence codes: EXP inferred from experiment; IDA direct assay

glucan catabolic process (biological process, GO:0009251)
- SACTE_4363 (Exo-beta-1,3-glucanase): involved in, IDA PMID:25752603

glucan exo-1,3-beta-glucosidase activity (molecular function, GO:0004338)
- SACTE_4363: enables, IDA PMID:25752603

extracellular region (cellular component, GO:0005576)
- SACTE_4363: located in, EXP PMID:23301151

Organism: Streptomyces sp. SirexAA-E
